# Enteroendocrine cells, Gut

Organism: Mosquitoes
Source: singleCellBase
Tissue: Gut

Markers, PMID 33188922 (1):
Prospero

Papers: Heterogeneity of midgut cells and their differential responses to blood meal ingestion by the mosquito, Aedes aegypti
